Organism: Rattus norvegicus
Source: Rat Genome Database disease ontology annotations
Evidence codes: ISO sequence orthology

Genes annotated directly (1):
- Ifih1 (interferon induced with helicase C domain 1): ISO from CTD

Further genes annotated to more specific terms (1):
Rig1

Disease: Singleton Merten Syndrome
Identifier: DOID:9007304
Parent terms: is a muscular disease; is a osteoporosis; is a syndrome; is a aortic disease; is a dental enamel hypoplasia; is a Odontodysplasia; is a Vascular Calcification
Child terms with annotated genes: Singleton-Merten Syndrome 2 (1); Singleton-Merten Syndrome 1 (1)
